Organism: Homo sapiens
Source: Enrichr library Rummagene transcription factors
Set type: gene sets mined from supplementary tables of open-access papers
Resource: https://rummagene.com/

Genes (90):
- ABCD2 (ATP binding cassette subfamily D member 2)
- ACADSB (acyl-CoA dehydrogenase short/branched chain)
- ADD3 (adducin 3)
- AMMECR1 (AMMECR nuclear protein 1)
- ANK3 (ankyrin 3)
- ATP8B2 (ATPase phospholipid transporting 8B2)
- BCL11B (BCL11 transcription factor B)
- BCL9 (BCL9 transcription coactivator)
- BMPR1A (bone morphogenetic protein receptor type 1A)
- CA5B (carbonic anhydrase 5B)
- CASP8AP2 (caspase 8 associated protein 2)
- CCDC66 (coiled-coil domain containing 66)
- CCDC85C (coiled-coil domain containing 85C)
- CCSER2 (coiled-coil serine rich protein 2)
- CDC14A (cell division cycle 14A)
- CDC42SE2 (CDC42 small effector 2)
- CDC50B (cell division cycle 50 P4-ATPase accessory subunit B)
- CEP70 (centrosomal protein 70)
- CNOT6L (CCR4-NOT transcription complex subunit 6 like)
- CRBN (cereblon)
- CTC1 (CST telomere replication complex component 1)
- CYFIP2 (cytoplasmic FMR1 interacting protein 2)
- DIDO1 (death inducer-obliterator 1)
- DOCK9 (dedicator of cytokinesis 9)
- DPP4 (dipeptidyl peptidase 4)
- DUSP16 (dual specificity phosphatase 16)
- DYRK2 (dual specificity tyrosine phosphorylation regulated kinase 2)
- ETS1 (ETS proto-oncogene 1, transcription factor)
- GALNT12 (polypeptide N-acetylgalactosaminyltransferase 12)
- GCC2 (GRIP and coiled-coil domain containing 2)
- GLB1L3 (galactosidase beta 1 like 3)
- GPR150 (G protein-coupled receptor 150)
- GPRIN3 (GPRIN family member 3)
- HELB (DNA helicase B)
- HS3ST3A1 (heparan sulfate-glucosamine 3-sulfotransferase 3A1)
- IKZF1 (IKAROS family zinc finger 1)
- INPP4B (inositol polyphosphate-4-phosphatase type II B)
- ITGA6 (integrin subunit alpha 6)
- ITK (IL2 inducible T cell kinase)
- ITPKB (inositol-trisphosphate 3-kinase B)
- KBTBD4 (kelch repeat and BTB domain containing 4)
- KCNA3 (potassium voltage-gated channel subfamily A member 3)
- KIAA0586 (KIAA0586)
- KIF2A (kinesin family member 2A)
- KLF12 (KLF transcription factor 12)
- LINS1 (lines homolog 1)
- LRATD2 (LRAT domain containing 2)
- LRIG1 (leucine rich repeats and immunoglobulin like domains 1)
- MGAT4A (alpha-1,3-mannosyl-glycoprotein 4-beta-N-acetylglucosaminyltransferase A)
- NAP1L3 (nucleosome assembly protein 1 like 3)
- NEDD1 (NEDD1 gamma-tubulin ring complex targeting factor)
- NFRKB (nuclear factor related to kappaB binding protein)
- NIPAL3 (NIPA like domain containing 3)
- NIPSNAP1 (nipsnap homolog 1)
- NMT2 (N-myristoyltransferase 2)
- NPAT (nuclear protein, coactivator of histone transcription)
- ODF2L (outer dense fiber of sperm tails 2 like)
- PCMTD2 (protein-L-isoaspartate (D-aspartate) O-methyltransferase domain containing 2)
- PCNX2 (pecanex 2)
- PRELID3B (PRELI domain containing 3B)
- PSIP1 (PC4 and SRSF1 interacting protein 1)
- RAB15 (RAB15, member RAS oncogene family)
- RASGRP1 (RAS guanyl releasing protein 1)
- RBL1 (RB transcriptional corepressor like 1)
- RBL2 (RB transcriptional corepressor like 2)
- RSBN1 (round spermatid basic protein 1)
- SATB1 (SATB homeobox 1)
- SGPP2 (sphingosine-1-phosphate phosphatase 2)
- SIKE1 (suppressor of IKBKE 1)
- SLAIN1 (SLAIN family member 1)
- SLC35E2A (solute carrier family 35 member E2A (pseudogene))
- SLC35E2B (solute carrier family 35 member E2B)
- SLC4A5 (solute carrier family 4 member 5)
- SMARCA2 (SWI/SNF related BAF chromatin remodeling complex subunit ATPase 2)
- SMC3 (structural maintenance of chromosomes 3)
- SOS1 (SOS Ras/Rac guanine nucleotide exchange factor 1)
- SVIP (small VCP interacting protein)
- SYNGAP1 (synaptic Ras GTPase activating protein 1)
- SYNJ2 (synaptojanin 2)
- SYNRG (synergin gamma)
- TC2N (tandem C2 domains, nuclear)
- TCAF2 (TRPM8 channel associated factor 2)
- TCAF2C (TRPM8 channel associated factor 2C)
- TMEM106B (transmembrane protein 106B)
- TMEM116 (transmembrane protein 116)
- TNRC6C (trinucleotide repeat containing adaptor 6C)
- TRIM46 (tripartite motif containing 46)
- WDR76 (WD repeat domain 76)
- ZFAND4 (zinc finger AN1-type containing 4)
- ZNF507 (zinc finger protein 507)

Gene set: PMC4196925-pone.0109760.s005.xlsx-Supp Table 1 Genes In Immune mo-IKZF1 Mod IKZF1
Study: PMC4196925
